X-Linked immunodeficiency 74
Xenopus laevis, Alliance of Genome Resources disease annotations

A T cell deficiency characterized by severe respiratory insufficiency in response to infection with the COVID19 coronavirus and impaired signaling through the TLR7 pathway that has material basis in hemizygous mutation in the TLR7 gene on chromosome Xp22.2.

Identifier: DOID:0112063
Synonyms: COVID19-related immunodeficiency-74, X-linked; IMD74; Immunodeficiency 74; Immunodeficiency 74, COVID19-related; respiratory insufficiency due to SARS-CoV-2 viral infection; TLR7 deficiency
Parent terms: is a X-linked recessive disease; is a COVID-19; is a T cell deficiency
Evidence codes: IEA electronic annotation

Associated genes (1):
- tlr7.L (toll like receptor 7 L homeolog): implicated via orthology, IEA based on TLR7 (Hsa)
